Organism: Homo sapiens
Source: Harmonizome dataset Klijn et al., Nat. Biotechnol., 2015 Cell Line Gene Expression Profiles
Set type: cell line
Association: gene-cell line associations by differential expression of gene across cell lines
Measurement: gene expression by RNA-seq

High expression (457):
B4GALT4, FUT8-AS1, GPR179, FUT8, PLAAT4, C10orf55, INF2, PLAU, APOL1, EIF2B2, ZNF702P, SYNRG, LDLRAD2, ARF6, TMEM51, HROB, APOL2, DDX52, DEPDC1B, NHS, LASP1, KRT10-AS1, PLAAT3, CLTRN, LRRC20,
TGFB2, HSPG2, TNFRSF6B, VWA1, TSPAN15, GPR39, BATF2, MRPL45, ARHGAP26, NF2, LRRC37A6P, LINC01547, LOC100506411, TMEM101, ATG16L1, ZNF341, SLC45A3, LRRC61, ADAM8, SEMA3A, KRT10, OCIAD2, NAGS, IRS1, TXK,
RTEL1-TNFRSF6B, DTX2, LYPD1, B3GALT4, WIPF2, AP1S3, ARHGAP23, PEAR1, RPS6KA5, ACP6, ASPH, SNAPC1, TRIM8, FAM3C, PFKFB3, SEMA4B, TGM2, VAMP5, MYOF, BCL2L1, GALR2, HERC3, TCN2, C12orf75, LRRC8A,
MTFP1, DHX8, ACSL5, ACTR3C, RGS2, DRC12, EHD4, SMOX, TMEM14B, BLOC1S4, NCEH1, TMUB2, LPCAT4, APP, TNIP1, ISCA2, FA2H, FLJ45513, PDZD8, TJP1, TSPAN14, PDXK, CIB1, B3GNT7, CWC25,
MMEL1, SQOR, PTTG1IP, FUCA1, PRR11, TNFRSF21, NIPAL1, RAP2B, NET1, BAK1, SH3RF1, EFNA5, LAMA3, CTBP1-AS, ZSCAN12P1, GDPGP1, BIK, LCK, TBC1D3, PROSER2, LCOR, LAD1, SGMS2, LOC100507437, SMAD6,
CD47, CTBP1, UNC5CL, WWC1, CCDC85B, GBP3, PDE6B, TM9SF1, PSMD3, LDHC, IL15RA, GLRX5, HSD17B8, AGRN, UBASH3B, ZNF888, CCNG2, LSM12, RASGRF2, ERO1A, MLH3, CUEDC1, WWTR1, EFHD2, PDGFB,
ZNF511, SGPP2, TSPAN1, PCGF2, F2RL1, TBXAS1, CATSPER1, LIPH, LOC440434, SUMO3, TMEM169, SHROOM2, DAD1, INSIG2, IFFO2, MUC4, HPCAL1, TMEM129, ADGRA3, MYO1E, MRPL52, PORCN, PLS1, LOC100128130, PFKP,
KIF13B, RDH11, PECR, ROMO1, CTBP1-DT, METTL27, FTSJ1, ITGB2, PRICKLE4, ABI3BP, MGLL, ARHGEF28, SPOCD1, DHRS4, TACC3, PLCB2, PSMB3, CDIN1, TUBGCP2, RBCK1, WDR20, RASA1, EZR, STARD3, NOP10,
CISD3, MELTF-AS1, NMT1, VILL, SEMA7A, RBMS2, TNK2, PRMT2IP, HKDC1, TNFRSF10C, ANKRD9, JAG1, ONECUT2, NCF2, WDR1, PRR29, LRP10, RNPEPL1, MT1E, EMC4, ITPRID2, ELFN2, MELTF, TUBB, RAB43,
MAP3K9, SPAG4, TINAGL1, BNIP3, NR2F2, WDR54, MUC1, GPAT3, ARHGAP27, AXL, CDC42, NUBPL, GCNT2, SPTLC2, LAMC2, NGEF, HBEGF, GRB7, ELOVL7, RHPN2, SHF, TLNRD1, MZT2A, PPP1R14B, GALE,
GBP2, SLC39A11, CLMN, CTNNBIP1, PRXL2B, TFPI, TM4SF1, ITPKA, AFAP1-AS1, CHMP4B, ACO1, PJA1, ITGB1, CHST3, SPA17, UNC93B1, NYNRIN, SLC25A24, EMC9, EIF6, MESD, SFR1, SLC5A3, PMEPA1, QDPR,
PVR, PPM1B, PAQR7, SLC49A3, ARAP2, FOS, NRP1, ATXN7L3, ELOVL1, SIPA1L3, ADAM9, FZD7, ARL4C, MIR3661, TMEM14C, MIR4435-2HG, CYTOR, CFP, LTBP2, CLVS1, APLP2, PLCXD2, ADK, TMEM62, STPG1,
GJD3, SEC14L2, SRBD1, IRF1, MAML2, PARD6B, PTPRE, DSG2, LOC100132215, FRYL, STRN3, PYGB, MT2A, MRPS6, BCAT1, NHERF2, NIPAL3, JADE2, CYBA, DCBLD2, MYRF, MUL1, QSOX1, NMT2, STX18,
ALCAM, SLC39A10, MNS1, EPHB2, TNS4, PLCH2, SLC2A1, PTAFR, CCDC120, C1orf116, WFS1, PGM1, GALNT2, CARMIL1, DNMBP, CLCN4, PARD3, ANTKMT, MACF1, HAS3, RARA, AP2B1, MXRA8, PGLS, CNNM3,
HNRNPUL2, PACSIN2, CGN, SOCS3, YWHAH-AS1, MPL, G6PC3, IFT70A, EXOC6, INPP5A, MIEN1, DRAP1, MED1, ANXA3, RPS6KA4, GPSM3, YWHAH, CD2AP, PLAC8, ACTN4, IFI27L2, MAP3K1, NEDD8-MDP1, SPRY1, CCNY,
CACUL1, UBR1, RIN3, GPR68, OTUB2, INAVA, HIF1A, EIF1, AJUBA, ATP13A2, CSTB, FOSL1, AGFG2, FRAS1, PIK3AP1, NEDD8, DRC10, ALPK3, CARINH, SEC14L1, B4GALT7, LGALS9, CCDC85C, RUNX1, PGF,
EEFSEC, NRGN, GREP1, MMD, CLIC1, LAMB3, ALG12, P3H4, RMDN3, HEXIM1, LACTB, TEDC1, ARHGEF18, HK2, SNORC, LOC100652758, ACBD5, CATSPER2P1, TAPBP, MGAT2, ERAP1, C15orf62, PDLIM2, GSTO2, RNF26,
PGM2L1, TPM1, MZT2B, EHBP1, CBY1, SERPINB9, KRT19, HIF1A-AS2, PGAM1, BST1, UNC13D, PCDHB13, AKR7A3, EFCAB11, TESMIN, CTBP2, ZNF185, LEPR, AK4, VTI1B, PEX14, APOBEC3D, F3, SLC18A2, TMEM53,
RTKN2, SPATS2L, AMIGO2, LIF, CEP250, MT1F, PRSS8

Low expression (1091):
ERC1, LOC100130219, NAPG, AFG3L2, SPDYE1, SNORA3A, AVIL, SNORA33, SNORD42A, ZNF791, SEH1L, METTL4, ZNF782, THOC1, SNORD36A, NDUFV2, DPH7, SCARNA15, RNMT, NPIPA1, SNORA65, SEPTIN7P2, USP14, HSF2, RARS2,
ABITRAM, INVS, SNORA5B, APRG1, MTO1, SNORD101, DNM1L, CHMP1B, YWHAEP1, SMCHD1, PSMG2, ATP6V1G1, ZBTB14, GRIN3A, CBX3P2, TIMM44, SNORA29, SNORA59A, GAPVD1, TATDN2, ZBED5, CEP76, CLEC4A, ISCA1, ITPR2,
ATP6V0A2, ZNF79, CAPN7, SMAD4, TMOD1, ANKRD12, TAS2R19, RBM18, ARL5A, C8G, SLC13A4, RAD52, LOC100506282, COL5A3, HPX, VAPA, SENP6, LOC100506473, C9orf78, DDX31, TMC2, FBXO3, SNORA9, TTC17, NOL8,
DCUN1D2, RPSAP9, MSH4, CHORDC1, LINC00852, ZNF519, LOC100505991, FBXW2, DYNLT2, WBP11P1, ULK4, STAG3L2, KANK3, MIMS1, RFK, LRRC39, VWA5B2, RPL12, SLC71A3P, TSC1, CCDC174, SNORA66, PEX5, SHBG, TSTD2,
LOC283922, SCARNA12, GTF2H1, EBLN3P, ZBTB24, CEND1, NDUFAF6, SLC60A2, TIMM10B, GHRLOS, ORC4, SNORA17A, FLCN, USP47, CD37, TRAF6, COX10, FBXO30, YAE1, NOP2, ERVK13-1, SACM1L, SNORD50B, HOOK2, ZNF12,
RALBP1, PMS2, FREY1, MIR7-1, LRRC8D, UPF3A, AUH, SMG1P7, ZNF384, CD160, ERCC6L2-AS1, ZNF7, WNT5B, MRPS25, NRIP2, SNORA3B, DNAJC9-AS1, ZNG1F, TSEN2, ZC3H8, CRBN, GXYLT2, XPA, MARCHF7, TAS2R68P,
CBX2, SPOUT1, SLC7A6, UCK1, TRMT10B, WFDC21P, ANKRD13B, NSMF, SNORA62, LOC645513, YAF2, SIKE1, YJU2B, LOC100293704, RABEPK, LINC01126, C1QL3, CDK8, MUM1, PPIEL, MRPL50, MIGA2, CCDC183, SNORD19, HPS5,
USPL1, NAA16, SNORA6, TAS2R14, MIR600, MRPL32, RBM5-AS1, ZDHHC17, SNORA52, FTX, MIR4292, PHKG1, TWSG1, CCDC13, NAPB, ZUP1, ARHGEF7, RNF146, SMIM8, LOC401320, LPIN2, PYROXD1, SEMA3F-AS1, MED9, PNRC2,
POMZP3, SNORA61, USP45, SNORA67, ARL14EP, APOBEC2, TMEM268, NCBP1, LOC644656, DRC1, LOC220729, AMY2B, GLE1, CEP192, TIA1, RBM5, RBM6, GPR75, METTL16, WDR97, FGF18, ODF2, STKLD1, THSD1P1, ZNF564,
DENND1A, ZBTB26, WRN, SNX30, POLR2J4, UBP1, TMEM183A, SANBR, LOC100133091, EPC2, PPP6C, CTSK, ARIH2, RRM2B, TRIM52, SHPRH, SNORA81, PDCL, ZNF621, ZMYND19, PHIP, MPPE1, TRMT1, ZSWIM7, PDHX,
TTC28-AS1, GARNL3, DDX12P, PRPF40A, SNORD10, SLC35A1, PTPN2, TRUB2, TTF1, ABHD17B, DCAF10, SNORD79, ZDHHC13, LOC644961, C11orf58, ATG4D, PDE4C, SIRT3, MRRF, PMPCA, DNHD1, DLEU2, LOC100288778, COL11A2, GNL3,
IQCB1, OSBPL8, CASP8AP2, TMEM222, WDR5, A1BG, IP6K2, SNORD36C, LTV1, ZBTB34, CCDC66, PCOTH, GP1BA, HACL1, GOLT1B, NKTR, ZNF852, HSPH1, ZNF638-IT1, ZBTB35, RPS28, SNORA71E, MPHOSPH8, SLC25A45, CDK3,
INKA2, ZNF169, WIPI2, ZNF154, PDXDC2P, NISCH, NUP88, UQCC5, EPM2A, LOC100506124, NR2C2, AZI2, RNGTT, RLIG1, DOP1A, SNORA7A, SNORD38B, CTRL, LINC00294, NDUFAF7, MTERF2, LRIG2, SNORD65, REV1, SNORA69,
ABHD13, IPPK, ZNF195, CPAP, VHL, SNHG7, ANKDD1A, ZBTB6, BBS10, SMU1, DDX17, UBE2J1, CRY2, ZBTB5, TGFBR1, PRELID3A, FLACC1, SNORD63, RECQL, SNHG17, NUP98, WDSUB1, CEP83, SNORA72, RPP14,
GBA2, NAP1L1, RWDD2A, ACP4, CSAD, SS18L2, GORASP1, PIANP, EXOG, SERPINF1, MFAP4, KLRG1, RFXAP, EIF4G2, FGD5-AS1, TIMM29, HESX1, DNAJC25, N4BP2L2, TUBE1, SHQ1, ZNF37BP, LOC100506990, SMPD2, ENDOG,
DDIAS, CCDC183-AS1, UBXN11, PTPDC1, FXR2, LOC100507557, RCBTB1, NKIRAS1, GID4, GUSBP11, SNORD36B, API5, FSD1L, ZBTB43, VTA1, CFAP44, SLC31A1, LRRC37B, SUZ12P1, SNORA27, SLC25A38, SNORD19B, ITGAE, DNAH17, SNORA17B,
UFM1, MAP3K7, CSPP1, ZHX1-C8orf76, VPS36, STPG3-AS1, MUSTN1, STK38L, CAPRIN1, PIK3C3, ANKRD42, LOC100130548, C8orf76, GCDH, C3orf62, MIR93, LOC100506458, SLC25A51, PROZ, NFX1, GTF3A, POLR3E, URI1, AOC3, POLE3,
INIP, VPS13A, GPATCH3, NDUFAF4, MIR3682, DNAJB7, PHOSPHO2, SETX, DRC3, ADCK5, NPIPA5, PGS1, KDM5A, MIR17HG, PGAP1, SNORD24, PCMTD2, TBC1D13, SLC26A11, SCAI, PPIL6, SNORD15B, ZCCHC7, IMMP1L, USP36,
METTL22, LOC643072, PGM3, CCZ1, LINC00265, MTERF3, ZAN, INTS15, COG3, MYADML2, KLRA1P, ADAT2, USP19, TCP11L1, RGL4, NUP42, GARS1, ABHD6, UBN2, NOPCHAP1, TTLL3, LOC100506538, MAGOHB, CELF3, SETD4,
PKD1P1, NAT10, HBS1L, ZNF510, DIPK1A, LINC01134, BLTP3B, USP20, FBXO10, MKRN2, DOCK11, SLC4A9, C12orf76, RHOT1, RPL27A, FEM1A, MIR1248, ARIH2OS, ID3, STARD7-AS1, INPP5K, CIAPIN1, SNORD58C, PKD1L1, CNN1,
SLC71A2, TULP3, GNL2, RBM39, DNAJA1, SNORA16A, MST1, ATAD2B, AHI1, PITPNA, UBQLN1, PRPSAP2, SESN1, THUMPD3-AS1, RFTN2, LSM14A, SURF6, CYCS, SNHG3, ZNF557, WBP4, CBX3, ETNK1, TRMT13, PTDSS2,
CLK4, PTPRG-AS1, ZNF696, CEP78, ELP4, SNORD1C, LOC729603, SLC25A32, CDC40, SHPK, ZNF322, SIRAL2, DNAJB4, CCDC126, EPM2AIP1, TMEM200B, SERAC1, VAMP1, APBB3, RCL1, VWCE, SNHG20, RAB6B, ACTR6, ZNF500,
CENPP, ZNF593, TRNT1, ZNF283, CYB5R4, XPC, TRIM33, SLC23A3, ZNF181, BCKDHB, LOC100506518, NUDT19, SNHG15, C11orf16, QSOX2, TNPO2, SNORD32A, DDX5, CCT6A2P, FUBP3, C19orf25, RCBTB2, TTC21B, DNAJC24, HUS1,
COXFA4L2, SNORD35B, STRAP, SNORD49A, CCT6B, LRP5L, SMYD4, NDEL1, SNORD100, TBC1D31, TMEM205, RPL32P3, FERRY3, IARS1, PNPLA7, ELP1, RMND1, PITPNA-AS1, ENTR1, CFAP157, ALG2, CACNB4, ITFG2, NDC80, LARP4,
ZNF75D, SMC5, MEGF11, ZNF627, SAMD14, GLI1, LOC493754, SNORD45C, SNHG21, ARFIP2, RARB, TAS2R20, PLEKHA8, BOC, FAM186B, MIR4700, SOCS5, FAM76A, BCAS2, FBXL4, EEF1A1, TMEM186, TRPV1, TMPRSS9, ZNF484,
MTURN, CCDC77, ZNF566, TOR1A, LINC00938, LOC100130428, RBAK, TOR1B, TRAF3IP2-AS1, KCNJ14, NCOR1, MTIF3, STAG3L4, NDUFAB1, ZNF354B, CNOT10, MICU2, TIGAR, CHRNA10, SLIT1, MYH7B, ZNF26, RAF1, LENG9, ENOSF1,
ALG11, MIR25, RPAP2, SNX13, TSTD3P, ZNF121, CCDC90B, PCBP1-AS1, RMI1, HEMK1, SOD2, RAPSN, DACT3, ERCC6L2, LOC100652897, BORCS5, QTRT1, ARPC4-TTLL3, NPFF, CDC37L1, TAMM41, TEN1-CDK3, SOS1-IT1, PNCK, C7orf25,
TMEM260, FNDC3A, ATP7B, HSD17B14, SGSH, WDR48, DDR2, SNED1, BAG1, RAPGEF1, CLHC1, VTN, NEK3, PRPF3, EOLA2-DT, SBSPON, ALAD, ZMYM6, BRPF1, LIMS2, NUP188, ZNF77, PHF14, CDK19, CSDE1,
CIZ1, EPB41L4A, HMBOX1, SNORA20, ELMOD3, PDK2, EXOSC2, TRIM66, ZNF143, SNORA25, MMP19, STXBP5-AS1, REV3L, SLC25A26, SNORD47, GNAT2, SCARNA2, ZMYM5, IFT20, LOC155060, ZNF700, AIMP2, APTX, FOXH1, CDH23,
LYRM2, PDE12, LINC01004, RRP8, WEE1, ME2, NR4A3, SNORA64, LAG3, SNORD38A, SNAPC4, MFSD12, ZNF317, ZNF567, PSMA1, SNORD14A, ZNF833P, CEL, CDC16, RPSA, MIR3064, PRMT3, PDE7A, CROCCP2, UBA3,
RPAP3, MED4, SETD5, TRIM3, FKBP4, RAB12, MRPL51, MTRF1L, TRPM2, WASH3P, MRM3, OAZ1, UBAC1, ENGASE, KATNA1, PXK, RNFT1, MTMR7, SUCLA2, ZCCHC10, SLC26A6, ACTA1, TTLL9, FARSA, PUM3,
MRPL18, OGG1, ASB14, CCDC138, SNORA10, AOC2, EIF3G, ETV2, ZNF441, THAP2, RABEP1, RWDD1, ASF1A, INE1, RAB14, DIRAS1, ZSCAN22, PIDD1, LSMEM1, GGCT, PARP6, ZNF780B, DIS3, NT5M, CBX8,
MICAL1, TEPSIN, LOC100128361, SERGEF, PAN2, CUL4A, GTF2F1, ANKRD23, CLIP3, MT-CO2, OXSM, FAT2, SNORD44, CYC1, SNX3, C2CD5, MED23, PDS5B, ZNF207, BRAP, KANSL2, TEKT4P2, ZNF200, TPST2, NOL6,
DECR2, CHADL, ANAPC2, LOC100130027, LOC100507373, ZNF224, SCARNA16, GNAZ, MIR4658, LOC100653137, SS18L1, ZNF286A, SNORD60, LY6G5B, SNORD75, POLN, RHOQ, HCST, ATXN7L2, CASP3, GTF2H2C, TGDS, CLASP2, STAC3, MYNN,
TARS3, LOC100379224, ARGLU1, PAFAH1B1, RNPC3, CCDC150, ZSCAN5B, INTS8, KHDC4, NSUN5P1, RBM26, ZNF765, FANCC, AP5Z1, FGFR1OP2, SNX31, SNORD15A, ZNF324B, XPO4, CCDC78, MPLKIP, RANBP10, ZNF529, MARCHF1, LOC100506596,
GHRL, RNF41, UFL1, SETDB2, KLHL42, LOC100133331, SMG1P5, PMS2CL, DCAF13, FAR1, STPG3, ENO3, CCT6A, GOPC, LATS1, ST6GALNAC6, URM1, C8orf44, LRRC75A, SUGP2, ZNF417, NXF1, MAP2K4, LOC100507462, SRPK2,
SLC8A2, DCAF12, ZNF35, HHIPL2, SNHG12, DPY19L3, COMMD5, RHBDL3, ZNF324, YKT6, DPY19L4, CEP162, CCDC154, KANK1, OGT, PRKAB2, BIVM, LOC284023, ZNF57, NPIPB3, NLRP9, SPATS2, ZNF302, MIR616, SNORD58A,
RNF6, UNC119B, SLC25A41, KLHL41, ZNF431, HTR2B, ARMC2, ING4, SNORD14B, ADIPOR2, UBAP1L, RPL7A, BET1L, QSER1, ILF3-DT, INTS10, MIR324, VMAC, GARRE1, SLC7A6OS, SNORA5C, TMEM203, UBE3D, GAA, LINC-PINT,
ZNF587, NUFIP1, EMID1, XPNPEP3, HNRNPU, TAF2, C6orf163, EIF1B, N4BP2L2-IT2, TP53INP1, WDR31, ZNF460, SNORD2, TRMO, TEKTIP1, AKAP8L, MRI1, ACSBG1, NTAQ1, UBA6-DT, SNHG9, LOC648987, IMPA1, EVI5, EIF1AX,
PEBP1, LOC100506544, STXBP5, CLUL1, RAB30, DRP2, KIAA1143, PARPBP, PPAN, STARD9, MIR877, ZNF761, PABIR1, RIC1, NFYB, STEEP1, WASF1, RPL21, PHAF1, RPUSD3, ZFR, LHX4-AS1, CDK13, LRRC14, UBA2,
ZNF16, LTO1, QRSL1, NR2C1, ZNF250, YES1, RAP2A, ZNF213-AS1, SNORA13, MIR4743, RAB3D, RNF123, RPAIN, LEAP2, EDF1, TLCD3B, KLHL7, AP2A2, MIR3153, PIGL, RGS11, COX7A2, NDUFA8, ANKRD36B, SCLY,
CACNA2D2, GPD1L, CMAS, OXNAD1, MIR186, HMGN3-AS1, COX6C, BRD3OS, ECPAS, FAM91A1, NPIPB11, NSUN5P2, LIN7C, NCOA2, RBAK-RBAKDN, LOC100507460, APPL1, TPP2, KIRREL3, ZNF8, RAD18, NR4A1, SNORA8, SNORA14B, OGFOD1,
ZNF517, TMEM117, ZNF189, TRIM13, RYR3, GET3, RIMS3, LOC441124, CUL5, LOC100288842, LIG3, SAT2, IPO5, ZNF226, LOC100506804, RCHY1, ATP6V1B2, TMEM168, PCID2, SLC1A4, RTN4RL2, SLC36A1, AGAP6, THUMPD3, TMEM198B,
ZNF251, GLT8D2, LOC284009, SUPT20H, ZNF136, CCDC73, ZNF674-AS1, FBXW9, SEC61B, ARL8B, KBTBD6, AHSA2P, YWHAE, PASK, MYBBP1A, MFSD2A

Gene set: CFPAC-1
This line was derived from a pancreatic duct adenocarcinoma (liver metastasis) from a patient with cystic fibrosis. (BRENDA Tissue and Enzyme Source Ontology, BTO_0004738)
